Chorea minor
Homo sapiens, Enrichr library Rare Diseases AutoRIF Gene Lists

Set type: genes associated with a disease
Resource: https://amp.pharm.mssm.edu/geneshot/

Genes (109):
- UBC (ubiquitin C)
- PDE10A (phosphodiesterase 10A)
- TLE5 (TLE family member 5, transcriptional modulator)
- SLC2A1 (solute carrier family 2 member 1)
- MAPT (microtubule associated protein tau)
- MSH3 (mutS homolog 3)
- LGI1 (leucine rich glioma inactivated 1)
- KY (kyphoscoliosis peptidase)
- XK (X-linked Kx blood group antigen, Kell and VPS13A binding protein)
- CEL (carboxyl ester lipase)
- ATM (ATM serine/threonine kinase)
- NFE2L2 (NFE2 like bZIP transcription factor 2)
- BCR (BCR activator of RhoGEF and GTPase)
- GDNF (glial cell derived neurotrophic factor)
- PCNA (proliferating cell nuclear antigen)
- PGC (progastricsin)
- GPI (glucose-6-phosphate isomerase)
- NKX2-1 (NK2 homeobox 1)
- MARCO (macrophage receptor with collagenous structure)
- ACR (acrosin)
- MSC (musculin)
- ARC (activity regulated cytoskeleton associated protein)
- TP53 (tumor protein p53)
- FAS (Fas cell surface death receptor)
- PGD (phosphogluconate dehydrogenase)
- HSF1 (heat shock transcription factor 1)
- NOS1 (nitric oxide synthase 1)
- BRCA1 (BRCA1 DNA repair associated)
- HIP1 (huntingtin interacting protein 1)
- TNR (tenascin R)
- NANOG (Nanog homeobox)
- CA2 (carbonic anhydrase 2)
- BDNF (brain derived neurotrophic factor)
- LYN (LYN proto-oncogene, Src family tyrosine kinase)
- PRRT2 (proline rich transmembrane protein 2)
- ADCY5 (adenylate cyclase 5)
- PRKN (parkin RBR E3 ubiquitin protein ligase)
- SLC18A2 (solute carrier family 18 member A2)
- IGLON5 (IgLON family member 5)
- SRC (SRC proto-oncogene, non-receptor tyrosine kinase)
- TBP (TATA-box binding protein)
- CASP8 (caspase 8)
- PNKD (PNKD metallo-beta-lactamase domain containing)
- CASP1 (caspase 1)
- SNCA (synuclein alpha)
- MPG (N-methylpurine DNA glycosylase)
- VPS13A (vacuolar protein sorting 13 homolog A)
- HAP1 (huntingtin associated protein 1)
- KMO (kynurenine 3-monooxygenase)
- SOD1 (superoxide dismutase 1)
- SOX2 (SRY-box transcription factor 2)
- DLG4 (discs large MAGUK scaffold protein 4)
- MSH2 (mutS homolog 2)
- REN (renin)
- RHD (Rh blood group D antigen)
- BAD (BCL2 associated agonist of cell death)
- OPA3 (outer mitochondrial membrane lipid metabolism regulator OPA3)
- TFAM (transcription factor A, mitochondrial)
- SP1 (Sp1 transcription factor)
- STAR (steroidogenic acute regulatory protein)
- COIL (coilin)
- TNF (tumor necrosis factor)
- LIPE (lipase E, hormone sensitive type)
- PRNP (prion protein (Kanno blood group))
- GAN (gigaxonin)
- DNM1L (dynamin 1L)
- BAX (BCL2 associated X, apoptosis regulator)
- JPH3 (junctophilin 3)
- HTT (huntingtin)
- HP (haptoglobin)
- PSD (pleckstrin and Sec7 domain containing)
- ATXN1 (ataxin 1)
- TG (thyroglobulin)
- MSN (moesin)
- GRM5 (glutamate metabotropic receptor 5)
- APOE (apolipoprotein E)
- RHO (rhodopsin)
- ECD (ecdysoneless cell cycle regulator)
- FTL (ferritin light chain)
- CHAT (choline O-acetyltransferase)
- NGF (nerve growth factor)
- PDC (phosducin)
- CASP6 (caspase 6)
- HDAC3 (histone deacetylase 3)
- PPARGC1A (PPARG coactivator 1 alpha)
- SIRT1 (sirtuin 1)
- MALL (mal, T cell differentiation protein like)
- CNTF (ciliary neurotrophic factor)
- FOS (Fos proto-oncogene, AP-1 transcription factor subunit)
- MTOR (mechanistic target of rapamycin kinase)
- ATXN3 (ataxin 3)
- GFAP (glial fibrillary acidic protein)
- CDK5 (cyclin dependent kinase 5)
- CREBBP (CREB binding lysine acetyltransferase)
- AFM (afamin)
- GAPDH (glyceraldehyde-3-phosphate dehydrogenase)
- C9orf72 (C9orf72-SMCR8 complex subunit)
- RAN (RAN, member RAS oncogene family)
- HEBP1 (heme binding protein 1)
- SQSTM1 (sequestosome 1)
- CASP3 (caspase 3)
- CA1 (carbonic anhydrase 1)
- SLC6A4 (solute carrier family 6 member 4)
- LPO (lactoperoxidase)
- FUS (FUS DNA/RNA binding protein)
- POLE (DNA polymerase epsilon, catalytic subunit)
- CALB2 (calbindin 2)
- PPP1R1B (protein phosphatase 1 regulatory inhibitor subunit 1B)
- RASD2 (RASD family member 2)
